L3MBTL3 (L3MBTL histone methyl-lysine binding protein 3)
Homo sapiens, ChEA3 tissue library, circulatory

Content: genes co-expressed with the factor in samples of this tissue

Co-expressed genes (300):
SWAP70, ATG4A, TM4SF1, BCL6B, PECAM1, SNAP23, ADGRL4, NES, ERG, CAV1, CYRIA, CD93, FRMD4B, EXOC6, SEC14L1, AGPAT5, NAP1L4, PPP2R2A, DYNC1I2, CTNND1, ITPRID2, TAL1, GRAMD1C, FGD5, CDYL2,
BMX, IPO9, JADE3, TIE1, TM4SF18, MYO6, HTR1B, ARHGAP18, RHOJ, LUZP1, MYCT1, PPM1F, EHD4, IPO11, ECSCR, FAM124B, PRXL2A, CASP12, RALB, CASP6, KIAA1671, ZDHHC13, BMP6, SNCA, ZNF618,
SLC35F2, HNRNPK, PALMD, SHE, RDX, DOCK4, RP13-104F24.1, MECOM, RALA, HHIP, MAML3, MSN, LRRC8C, HECW2, USP48, SMARCC1, HIP1R, FAR2, GNG11, POLR2B, PPP1R16B, RGS3, SMAD1, TGFBRAP1, CTBP2,
PGM2, EFNB2, SPRING1, THBS1, SHROOM4, HHEX, PALD1, GIMAP6, MYO5A, CNRIP1, GALNT1, EIF2B2, NRROS, EFEMP1, TPM3, CCNJ, FDPS, PSMD10, PSORS1C1, UBE2J1, PRKCH, CARD6, F11R, SULT1C4, FNBP1L,
TEK, PHTF1, CPNE2, VCP, TIPE1, STYK1, CDH5, RHOBTB1, PCDH12, HSP90AB1, IGF2BP2, DYSF, NONO, PTK2, CD109, ZSCAN16, KDR, SH2B3, SPTLC2, VASH1, TXNDC5, CDCA7L, ST6GALNAC3, HECTD3, MTUS1,
AFAP1L1, CLEC14A, ARHGEF15, RBMX, PLXNA2, SNRK, CTTNBP2NL, IGF2BP3, TNFSF4, LMNB1, ITGA6, HAUS4, KLHL4, CCT6A, PDGFB, DACH1, CLEC12B, ATF6, GLCE, ITPKB, PODXL, FKBP1A, GDI2, DHX9, LRRC70,
MMRN2, AP3M1, GPR161, C1orf115, PARVB, CDC42, UVRAG, FRAT2, LRRC8A, NCOA4, MEX3A, FLI1, XRCC5, TBC1D4, CTCF, GIMAP8, MAP3K3, BACE2, FIGNL1, BEND7, ITGA10, NRAS, RAPGEF1, MAPRE2, MAT2B,
CAPN11, CARD8, CRACDL, MOV10L1, BTBD10, NRARP, MCAM, MGST2, MRPL30, CASP7, MFNG, ANP32A, BMS1P10, HOXA9, ECE1, GNPAT, GNAI2, SOX7, ATP8B1, GRB10, ARHGAP31, GIMAP4, ILF3, DOCK9, ARHGAP19,
RAB15, RP11-864I4.1, USP22, SRGAP2, RFLNB, EOGT, MMRN1, SIRAL1, MYO1D, CRIM1, IRF6, CLEC1A, NSD2, DMTN, LBR, SLC29A1, CCM2L, CYB5B, VEPH1, ADSS2, PLCG1, ZNF702P, STX3, HYAL2, GLYR1,
EIF4H, RASIP1, FRMD5, PHF6, RFX5, SLC43A3, PNP, CTNNA1, PLS3, SOX4, HADHA, KIF2A, THRAP3, S1PR1, PBX2, PKIG, PSMD1, ANXA2, SCCPDH, HNRNPA1, RAI14, TDRKH, ARHGAP24, ZCCHC3, ARRB1,
DIPK1B, ARHGEF28, CCDC88C, UNC13B, CALCRL, CDC42BPA, BEX4, PTP4A2P2, PDCL, PRKACB, GRAP, JOSD1, STEAP1B, KIF26A, VANGL1, MAP4K4, JAM3, FMNL3, HMG20A, PREX1, RP11-435F17.3, MAP3K11, PPM1G, LPCAT2, LDAH,
FAM107B, N4BP3, PIR, TSPAN14, BLMH, GBA2, CPPED1, CDC50A, SNCAIP, PGF, HMGB1, MRPL15, ROBO4, MERTK, TECPR1, CADPS2, ADAM15, G3BP2, S100A16, KDM1A, SH3TC1, ABC14-864958H18.2, FLNB, SLC25A52, RHOB
